Organism: Homo sapiens
Source: miEAA, NPInter mature

microRNAs (1):
hsa-miR-149-3p

microRNA set: CD3EAP
